# GOBP_NEGATIVE_REGULATION_OF_MOLECULAR_FUNCTION

Organism: Homo sapiens
Source: MSigDB 2026.2.Hs, GO biological process

negative regulation of molecular function

Members (215):
ABCE1, ABL1, ACP4, ADAM23, ADARB1, ADIPOQ, AGT, AIDA, AKAP5, AKT1S1, ANK3, APBA3, APC, ARFGEF1, ARL2, ARPP19, ATP5IF1, AURKA, BANF1, BAX, BTAF1, CACNA1F, CALM1, CALM2, CALM3,
CAND1, CBARP, CCAR2, CCR2, CD300A, CDK5RAP1, CDK5RAP3, CDKN2A, CEACAM1, CEP43, CEP85, CHMP6, CHP1, CLEC12B, CNRIP1, CORO1C, CPNE1, CR1, CRB2, CRHR1, CTTNBP2NL, DAB2IP, DAPK1, DBNDD2, DDX11,
DEFB114, DEPTOR, DNAJA1, DNAJB2, DTX3L, DUSP7, E2F1, ECM1, EDNRB, EFHB, EIF4A2, EPM2A, EPPIN, ERRFI1, FBXO5, FETUB, FICD, FMR1, GABBR2, GADD45A, GALR1, GCKR, GLA, GNAI2, GNAI3,
GNAT1, GOLGA2, GOPC, GPR35, GPRC5A, GPSM1, GRM2, GRM3, GSK3B, GSKIP, GTF2F1, HIPK3, HMGA2, HNRNPU, IFI16, IL10, IL11, IL11RA, IL6ST, ILRUN, INCA1, ITGB1BP1, JUN, KCNE1, KCNE2,
KCNE3, KCNQ1, KCNRG, KLRC4-KLRK1, KLRK1, LATS1, LATS2, LEF1, LGI1, LRCH1, LRRK2, LTB4R2, LYN, MAD2L1, MAD2L2, MAPK8, MAPK8IP1, MAST3, MIDN, MITD1, MMP2, MT3, MYCNOS, NES, NFIB,
NOLC1, NOSIP, NOTCH1, NPPA, NPRL2, OXA1L, PAM16, PAQR3, PARP9, PDCD4, PEX19, PKIA, PLIN5, PLN, PLXNB3, PPIA, PPM1E, PPP1R12A, PRDX3, PRDX5, PRKN, PSME3IP1, PTK6, PTPN1, PTPN22,
PTPRC, PTPRF, PTPRJ, PYCARD, RACK1, RASA4, RB1, RCC2, RD3, RGS14, RIPOR1, RIPOR2, ROCK1, RRP1B, RSF1, RTRAF, SERPINB1, SERPINB13, SERPINB8, SFN, SH3BP4, SLN, SLPI, SNX6, SOCS4,
SOCS5, SOX11, SPOCK3, SRCIN1, STK38, STYX, SUMO4, SYMPK, TAF7, TARBP2, TCAF2, TFAP4, THY1, TIMP1, TIMP2, TLR9, TMBIM1, TMC8, TMED2, TNNC1, TNNI3, TNNT2, TP53, TSC1, TSG101,
UBLCP1, UBQLN1, URI1, USP17L2, USP44, VCPKMT, VPS25, WAPL, XIRP1, XRCC1, YWHAG, ZFP36, ZFYVE28, ZGPAT, ZNF593

Exact source: GO:0044092
